Organism: Homo sapiens
Source: GenCC gene-disease validity submissions

Genes (1):
- MSL2 (MSL complex subunit 2): definitive (autosomal dominant, G2P) PMID:31332282 PMID:33057194; strong (autosomal dominant, PanelApp Australia) PMID:31332282 PMID:33057194

Disease: Karayol-Borroto-Haghshenas neurodevelopmental syndrome
Identifier: MONDO:0975836
